# Zfp322a (zinc finger protein 322A)

Organism: Mus musculus
Source: DoRothEA, low-confidence levels D and E
Confidence scale: A (highest, curated) to E (lowest, predicted from motifs or co-expression)

Confidence E, positive mode of regulation (804):
4933427D14Rik, Aars2, Abcg1, Abhd1, Abi1, Abi2, Ablim2, Aco2, Acss1, Actl6a, Actl7b, Actr6, Acvr2b, Adamts10, Adamts13, Adarb1, Adgre1, Aftph, Agt, Ahcy, AI597479, Aida, Aifm2, Airim, Akap10,
Akna, Akt1, Aldh3b1, Alg10, Alkbh1, Alkbh8, Alpl, Ambp, Ampd2, Angptl8, Ankrd49, Anks6, Ap1s2, Ap4m1, Apcdd1, Appbp2, Aqp12, Arb2a, Arhgap45, Arhgef16, Arhgef2, Arhgef4, Arl13b, Arl14ep, Armc10,
Armc3, Asb7, Asic4, Asnsd1, Atf1, Atf2, Atg12, Atg4c, Atg5, Atp10a, Atp2b2, Atxn7l3b, AW209491, B230219D22Rik, B3gnt3, Bag4, Bbs10, Bbs12, Bbs7, Bckdk, Bicra, Birc2, Bloc1s5, Bmal1, Bmi1,
Brd7, Brms1, Brox, Bub3, Bud13, C2cd5, Cacna1e, Calb2, Calhm1, Camk2b, Casp3, Casp8ap2, Casr, Ccdc106, Ccdc112, Ccdc127, Ccdc157, Ccdc9b, Ccnd3, Ccp110, Ccsap, Cd164, Cd300e, Cdc20b, Cdc23,
Cdc40, Cdhr5, Cdk13, Cdkn2aip, Ceacam1, Ceacam10, Ceacam15, Ceacam2, Ceacam9, Cebpzos, Cenpn, Cenps, Cep120, Cep250, Cep350, Cep97, Cept1, Cfap61, Cfp, Cggbp1, Cgrrf1, Chrdl2, Cilk1, Cited4, Clic5,
Cln5, Cnot1, Cnot7, Cnppd1, Coa5, Coil, Col20a1, Commd10, Commd2, Cpne6, Crbn, Creb1, Creb5, Cryba1, Csnk1g3, Csrnp2, Ctcf, Ctdsp1, Ctnnd2, Cul4b, Cul5, Cwc22, Cwf19l2, Cyp26c1, Cyrib,
Cyth2, D16Ertd472e, D8Ertd738e, Dcaf17, Dcp2, Ddx17, Dek, Dennd1a, Desi2, Dgat2l6, Dhcr24, Dmkn, Dnajb14, Dnajc9, Dnm1, Dock6, Dph6, Dpy19l4, Dscaml1, Dse, Dtwd1, Dtx1, Dusp7, Dxo, Dym,
Echs1, Eed, Efcab11, Eif1ad, Eif2ak2, Eif2d, Eif4a2, Elmo2, Epc1, Epdr1, Epha7, Eps15, Esco1, Esyt3, Evi2a, Evi5, Faap100, Fam110a, Fam149a, Fam193a, Fam193b, Fam199x, Fam220a, Fam221b, Fam243,
Fam8a1, Fbxo30, Fbxo47, Fer, Fgf21, Fgfr1op2, Fhl1, Fign, Fnbp1, Fnta, Fntb, Foxj1, Foxp4, Fpgt, Frmd4b, Fsaf1, Fut1, Gabpa, Gale, Galnt10, Gatad1, Gck, Gcnt2, Gdf5, Gdpd5,
Ggt1, Gin1, Gls, Gna12, Gng2, Gnpda2, Golga4, Golga7, Golm2, Gopc, Gpi1, Gpr161, Gpr180, Gramd4, Greb1, Gse1, Gss, Gtf2h1, Gxylt1, Gxylt2, Haus6, Havcr2, Hcfc2, Helq, Hemk2,
Herpud2, Hirip3, Hmgb1, Hmgcs2, Hnrnpul2, Hook1, Hps3, Hs6st1, Hsd3b7, Hsf2, Hspb7, Ice1, Ice2, Icmt, Ift122, Ift54, Ift70a1, Ift70a2, Ift70b, Igip, Igsf23, Il10, Il16, Il1rap, Ildr1,
Inip, Ints13, Ints8, Irak2, Itga11, Itgb2, Izumo4, Jdp2, Jup, Kansl1l, Kansl2, Kat14, Kcnj5, Kcnma1, Kctd12, Kctd2, Kctd6, Kif3a, Kin, Kiz, Klb, Klc3, Klf7, Klhl21, Klhl7,
Klhl9, Klk1, Klk11, Klk1b1, Klk1b11, Klk1b16, Klk1b21, Klk1b22, Klk1b24, Klk1b26, Klk1b27, Klk1b3, Klk1b4, Klk1b5, Klk1b8, Klk1b9, Klk6, Kmt5b, Krabd3, Krcc1, Krit1, L3mbtl1, Lad1, Lamtor3, Laptm5,
Larp4, Lats1, Lca5, Lcn9, Lcorl, Ldhd, Lemd2, Lfng, Lhfpl4, Limch1, Lins1, Lipc, Lmo4, Lrch3, Lrcol1, Lrp6, Lrrk1, Lsm14a, Lyzl1, Map3k7, Mapk8ip2, Marchf9, Mat2b, Mboat7, Mcm7,
Mdfic, Meak7, Med17, Med28, Mest, Mettl13, Mettl14, Mettl18, Mettl4, Mff, Mga, Mgat3, Mgat5b, Mib2, Mier1, Mier3, Mindy3, Mis12, Mitd1, Mlh3, Mob3a, Mosmo, Mphosph8, Mpp3, Mpzl2,
Mrc2, Mrfap1, Mrpl32, Mrpl35, Mrpl38, Mrpl50, Mrps14, Mrps23, Msantd1, Msantd4, Msh6, Msl2, Mtap, Mterf1a, Mterf1b, Mterf3, Mtnap1, Mto1, Mtrf1l, Mtrfr, Mtx3, Muc1, Muc4, Mxi1, Mybbp1a,
Myh7, Myh9, Myo15a, Myoc, Naa30, Nadk, Nae1, Nalcn, Nanos1, Napepld, Nccrp1, Nck1, Ncoa1, Nedd1, Nek6, Neurl1b, Neurod2, Nfam1, Nfasc, Nfe2l1, Nfyb, Nipbl, Nkap, Nkapd1, Nlk,
Nol12, Nol8, Nop56, Nr5a1, Nsd3, Nudt21, Nup160, Obi1, Odad3, Or10v1, Orc4, Ormdl3, Ostc, P2ry6, Pabir1, Pabpc5, Pacsin2, Pafah1b1, Panx3, Papolg, Paqr3, Parp14, Parp16, Parp8, Pcid2,
Pclaf, Pcm1, Pcmtd1, Pcnp, Pdcd7, Pdcl3, Pde4d, Pdia6, Pds5b, Pex5, Pfdn4, Phactr3, Pheta1, Phf5a, Phldb1, Phykpl, Pigk, Pip4k2b, Pip5kl1, Pknox2, Pla2g2e, Plaat1, Plagl1, Plekha3, Pnpla7,
Pnrc2, Pogk, Polr2m, Ppm1d, Ppm1f, Ppp1cc, Ppp3cb, Ppp4r3b, Prf1, Primpol, Prkab1, Prokr2, Prpf38a, Prpf4b, Prr15, Prss16, Prss21, Psip1, Psma2, Ptar1, Ptk6, Ptpre, Pum2, Pura, Purb,
Pwwp2a, Pygo1, Qtrt1, Rab11fip2, Rab14, Rab22a, Rab23, Rab26, Rab28, Rab5c, Rac2, Rad1, Rad17, Rai1, Rbbp4, Rbm18, Rbm22, Rbm26, Rbm48, Rcan3, Rcc1, Rdh14, Resf1, Retreg2, Rev3l,
Rex1bd, Rfxap, Rgma, Rgs10, Ric8b, Rnf11, Rnf14, Rnf146, Rnf38, Ropn1, Rpap3, Rps19, Rps6kb2, Rps6kc1, Rrp8, Rsbn1, Rsbn1l, Rsph6a, Runx1, Ryk, S100a16, Sacm1l, Samtor, Sap30l, Sass6,
Saxo6, Saysd1, Scamp1, Scrib, Sec13, Sec22a, Septin1, Septin7, Serinc5, Setd6, Sfxn1, Sgca, Sgf29, Sh3tc1, Sigirr, Sirt1, Slc16a11, Slc24a3, Slc25a28, Slc25a30, Slc27a5, Slc30a3, Slc34a3, Slc35a5, Slc35b3,
Slc35c1, Slc4a5, Slc51a, Slc6a2, Slf2, Slu7, Smad2, Smad4, Smad5, Smarca5, Smarcad1, Smarce1, Smc6, Smim15, Smim18, Snapc3, Snrnp48, Snx14, Snx16, Socs6, Sos1, Sp1, Sp3, Spast, Specc1l,
Spin1, Spmip4, Spopfm1, Spopfm2, Spopfm3, Spopl, Sptb, Sra1, Srek1ip1, Srpk3, Sstr3, Stambpl1, Steap1, Stx6, Stx7, Stxbp3, Sult2b1, Sult4a1, Supt20, Susd3, Suv39h2, Svop, Syne1, Syngr1, Synj2bp,
Syt8, Sytl4, Tab1, Tada1, Taf5, Tapbpl, Tas2r138, Tasor, Tbccd1, Tbx4, Tcaim, Tcf12, Tdp1, Tdp2, Tdpoz1, Tdpoz2, Tdpoz3, Tdpoz4, Tdpoz5, Tdpoz6, Tdpoz7, Tdpoz8, Tdpoz9, Tec, Tedc2,
Tekt2, Tfam, Tgds, Tgfbi, Thap1, Thap12, Thsd7a, Thumpd1, Thy1, Tia1, Tm2d3, Tmed8, Tmem106b, Tmem126b, Tmem240, Tmem242, Tmem25, Tmem267, Tmem35b, Tmem39a, Tmem63c, Tmem68, Tmem8b, Tmtc3, Tmx2,
Tmx3, Tnnt3, Togaram1, Tor1aip1, Tpbgl, Tprkb, Traf1, Trappc6b, Trim23, Triobp, Trmt10b, Trnau1ap, Trnt1, Tspan14, Ttc33, Ttc9b, Ttf1, Ttll4, Tubd1, Tvp23b, Tyw3, U2surp, Uba3, Ube2q2, Ubqln2,
Ubr4, Ubr7, Ubtd2, Ubxn2a, Ubxn2b, Uhrf2, Unc50, Upf2, Usp1, Usp40, Utp14a, Utp14b, Utp23, Vcpip1, Vil1, Vill, Virma, Vps18, Vps35l, Vwa7, Wdcp, Wdr25, Wdr38, Wdr48, Wnt2b,
Wnt7b, Yipf4, Zbtb1, Zbtb26, Zbtb34, Zbtb41, Zbtb44, Zbtb6, Zc3h11a, Zc3h13, Zc3h14, Zc3h7a, Zcchc10, Zcchc9, Zcwpw1, Zdhhc6, Zfand4, Zfp1, Zfp112, Zfp12, Zfp14, Zfp148, Zfp174, Zfp180, Zfp213,
Zfp24, Zfp260, Zfp280d, Zfp354a, Zfp354b, Zfp37, Zfp39, Zfp397, Zfp398, Zfp422, Zfp423, Zfp458, Zfp459, Zfp512, Zfp579, Zfp59, Zfp597, Zfp60, Zfp607a, Zfp607b, Zfp62, Zfp623, Zfp626, Zfp638, Zfp639,
Zfp647, Zfp711, Zfp712, Zfp729a, Zfp729b, Zfp74, Zfp748, Zfp759, Zfp78, Zfp780b, Zfp786, Zfp790, Zfp850, Zfp872, Zfp879, Zfp90, Zfp94, Zfx, Zkscan3, Zkscan4, Zmiz2, Zmynd11, Zmynd12, Zp1, Zscan12,
Zscan21, Zscan26, Zscan29, Zzz3
